# ZFP30 (ZFP30 zinc finger protein)

Organism: Homo sapiens
Source: ChEA3 tissue library, pancreas
Content: genes co-expressed with the factor in samples of this tissue

Co-expressed genes (300):
SENP5, ZNF570, ZNF417, LIN7C, FAM169A, TRPC1, CEP97, PAFAH1B2, ZNF543, ZNF644, HEATR3, DNAH14, ZNF418, ZNF121, BIRC6, VPS33A, GTF3C3, ZNF451, RLIM, ZNF304, ZNF112, TBC1D12, ARHGAP5, ZNF709, ZZZ3,
HPS5, ZNF460, INTS2, ZKSCAN5, ZNF813, ZNF484, VMA21, HAUS2, MATR3, ZNF441, ZNF625, TRIM23, SPAST, UBE3A, FLVCR1, STX2, TIGD4, ZNF547, YTHDC2, TNPO1, ZSCAN20, CCSAP, SCML2, TSLIG2, TULP4,
RNGTT, MPHOSPH9, USP45, ZNF235, PEX1, CUL5, OTUD3, NDUFS1, MIB1, HSPA4L, TTC21B, CNEP1R1, NBEAL1, ZFYVE16, BMPR1A, ZMYM2, ZNF573, SYDE2, HSPA4, ZNF525, NEU3, NUP58, BRWD1, HOMER1, ZRANB3,
MAP3K4, GXYLT1P3, CAND1, EDRF1, CWF19L1, PARG, ZNF227, PANK3, PTCD3, MGA, ZNF569, GFM2, RBM12B, ZNF845, ZNF557, NUP133, LCORL, AP4E1, RPL7L1, TMEM41B, ZNF420, MTX3, CEP76, CCNT1, ZNF778,
STEEP1, ZNF736, ZNF483, PIKFYVE, RO60, FNIP1, ACAD11, SNX14, ZNF419, SBNO1, PHLPP2, ZNF2, KLHL15, AFG1L, MRPS31P5, ULK4, ZNF84, ZNF761, SDE2, SNX13, PPP4R2, ZNF329, PARGP1, HACE1, HBS1L,
RIMBP3C, ZNF14, ZNF607, EML5, KLHL11, DENND5B, LRRC49, MIER3, NOCT, SAR1A, R3HCC1L, ZNF491, ZNF587B, SCO1, RBM39, RBAK, ZNF529, ZFP82, ZNF155, ZNF772, PRMT9, NUCKS1, ANGEL2, MED23, MTREX,
MED17, RPP14, UBE2W, TUBGCP5, TMEM135, SGTB, ZNF555, RP11-578F21.1, NAA35, ZNF35, ZNF594, ZNF12, ORC2, CHORDC1, RP11-12A20.4, AIRIM, MSANTD4, ZNF17, NUP210L, ZMYM1, THAP9, HLTF, GPHRB, ZBTB24, CTDSPL2,
PPP2R1B, USP37, INTS8, CCNC, HFM1, ZDHHC17, ZNF81, XPO4, FOXN2, ZNF510, POLK, ZNF724, CLASP2, TAS2R19, GCNT2, DOP1A, SMG1P2, HSF2, RP11-15H20.8, CEP85, TRMT11, NBAS, ALS2, GTPBP10, RAB39A,
ZNF23, ZNF548, TAS2R31, TUB, ZNF283, DMXL1, HMGCR, NUP43, TRIM37, NBPF1, NT5DC3, RGPD6, ZNF879, PDHX, AMD1, ZNF225, SOCS6, ZNF606, HAPSTR1, FBXO30, TLCD5, SLC60A2, ZNF264, POMK, CEP44,
NKAPD1, DNAJC24, CEP57L1, SMAD5, IPO5P1, TXLNA, NOC3L, DDHD2, IMPA1, PDP2, PMS2CL, PALS2, MFN1, PEX13, RGS4, ZNF790, SMARCA1, PYGO1, PM20D2, ASCC3, RTTN, ZBTB11, ZNF776, HNRNPC, NUFIP2,
PMS1, PPP6R3, SUPV3L1, WDR47, ABCA11P, S100PBP, IBTK, SLF2, ZNF627, RUFY3, ZNF443, ZNF45, ZNF221, SLC26A2, SLC9A7, POLR2D, ZNF260, HSPA9, ZUP1, FASTKD2, EPB41L5, OAT, ZNF682, ATM, TXNRD3,
CTD-2245F17.3, MFSD8, PHTF2, ZNF550, KRABD2, NDUFAF5, ALG10B, NAA25, HAUS3, PHF6, ZSCAN12, GCFC2, CTD-2583A14.9, TFAM, ZNF850, TMEM170B, ADAM20, ZNF527, TRPM7, SPAG9, MRPL30, TRUB1, DNM1L, AC004945.1, RNF14
